# Neurotransmitter-gated ion-channel transmembrane domain

Organism: Homo sapiens
Source: Harmonizome dataset InterPro Predicted Protein Domain Annotations
Set type: protein domain
Association: protein-protein domain associations by sequence similarity to domain signatures
Measurement: association by computational motif search

Genes (47):
- CHRFAM7A (CHRNA7 (exons 5-10) and FAM7A (exons A-E) fusion)
- CHRNA1 (cholinergic receptor nicotinic alpha 1 subunit)
- CHRNA10 (cholinergic receptor nicotinic alpha 10 subunit)
- CHRNA2 (cholinergic receptor nicotinic alpha 2 subunit)
- CHRNA3 (cholinergic receptor nicotinic alpha 3 subunit)
- CHRNA4 (cholinergic receptor nicotinic alpha 4 subunit)
- CHRNA5 (cholinergic receptor nicotinic alpha 5 subunit)
- CHRNA6 (cholinergic receptor nicotinic alpha 6 subunit)
- CHRNA7 (cholinergic receptor nicotinic alpha 7 subunit)
- CHRNA9 (cholinergic receptor nicotinic alpha 9 subunit)
- CHRNB1 (cholinergic receptor nicotinic beta 1 subunit)
- CHRNB2 (cholinergic receptor nicotinic beta 2 subunit)
- CHRNB3 (cholinergic receptor nicotinic beta 3 subunit)
- CHRNB4 (cholinergic receptor nicotinic beta 4 subunit)
- CHRND (cholinergic receptor nicotinic delta subunit)
- CHRNE (cholinergic receptor nicotinic epsilon subunit)
- CHRNG (cholinergic receptor nicotinic gamma subunit)
- GABRA1 (gamma-aminobutyric acid type A receptor subunit alpha1)
- GABRA2 (gamma-aminobutyric acid type A receptor subunit alpha2)
- GABRA3 (gamma-aminobutyric acid type A receptor subunit alpha3)
- GABRA4 (gamma-aminobutyric acid type A receptor subunit alpha4)
- GABRA5 (gamma-aminobutyric acid type A receptor subunit alpha5)
- GABRA6 (gamma-aminobutyric acid type A receptor subunit alpha6)
- GABRB1 (gamma-aminobutyric acid type A receptor subunit beta1)
- GABRB2 (gamma-aminobutyric acid type A receptor subunit beta2)
- GABRB3 (gamma-aminobutyric acid type A receptor subunit beta3)
- GABRD (gamma-aminobutyric acid type A receptor subunit delta)
- GABRE (gamma-aminobutyric acid type A receptor subunit epsilon)
- GABRG1 (gamma-aminobutyric acid type A receptor subunit gamma1)
- GABRG2 (gamma-aminobutyric acid type A receptor subunit gamma2)
- GABRG3 (gamma-aminobutyric acid type A receptor subunit gamma3)
- GABRP (gamma-aminobutyric acid type A receptor subunit pi)
- GABRQ (gamma-aminobutyric acid type A receptor subunit theta)
- GABRR1 (gamma-aminobutyric acid type A receptor subunit rho1)
- GABRR2 (gamma-aminobutyric acid type A receptor subunit rho2)
- GABRR3 (gamma-aminobutyric acid type A receptor subunit rho3)
- GLRA1 (glycine receptor alpha 1)
- GLRA2 (glycine receptor alpha 2)
- GLRA3 (glycine receptor alpha 3)
- GLRA4 (glycine receptor alpha 4 (pseudogene))
- GLRB (glycine receptor beta)
- HTR3A (5-hydroxytryptamine receptor 3A)
- HTR3B (5-hydroxytryptamine receptor 3B)
- HTR3C (5-hydroxytryptamine receptor 3C)
- HTR3D (5-hydroxytryptamine receptor 3D)
- HTR3E (5-hydroxytryptamine receptor 3E)
- ZACN (zinc activated ion channel)

Link: https://www.ebi.ac.uk/interpro/entry/IPR006029
